Compound: latrunculin B
Species: Homo sapiens
Database: DSigDB
Evidence: text mining of abstracts

Genes named with it (2):
- ACOX2 (acyl-CoA oxidase 2): PMID 20491660, 20008114, 23020796, 24032608, 20033230, 21113638
- POTEF (POTE ankyrin domain family member F): PMID 21948789, 22855531, 23202131, 23020796, 24026919, 24046319
